Compound: PICROTIN
Species: Homo sapiens
Database: DGIdb

Targets (4):
- GLRA1 (glycine receptor alpha 1): blocker; GuideToPharmacology
- GLRA2 (glycine receptor alpha 2): blocker; GuideToPharmacology
- GLRA3 (glycine receptor alpha 3): blocker; GuideToPharmacology
- GLRB (glycine receptor beta): blocker; GuideToPharmacology
